Cell type: Leukocyte, Breast, Triple-negative breast cancer
Species: Homo sapiens
Database: CellMarker 2.0
Cell Ontology: CL:0000738
Papers: ICAM1 initiates CTC cluster formation and trans-endothelial migration in lung metastasis of breast cancer. Nature communications 2021 (PMID 34381029)
Tissue: Breast
Condition: Triple-negative breast cancer

Marker genes (1):
- PTPRC (protein tyrosine phosphatase receptor type C): reported as CD45; experiment (PMID 34381029)
